Gene list: positive regulation of axonogenesis (GO:0050772)
Species: Drosophila melanogaster
Database: FlyEnrichr library GO Biological Process 2018
Set type: genes annotated to a Gene Ontology biological process

Genes (16):
- mmy (mummy)
- stan (starry night)
- Rac1 (Rac1)
- S6k (Ribosomal protein S6 kinase)
- PlexB (Plexin B)
- AMPKalpha (AMP-activated protein kinase alpha subunit)
- mTor (mechanistic Target of rapamycin)
- shot (short stop)
- Wnt5 (Wnt oncogene analog 5)
- raptor (raptor)
- Rheb (Ras homolog enriched in brain)
- Vang (Van Gogh)
- PlexA (Plexin A)
- pk (prickle)
- dsh (dishevelled)
- fz (frizzled)
